Organism: Homo sapiens
Source: miEAA, NPInter mature

microRNAs (10):
hsa-miR-922, hsa-miR-548d-3p, hsa-miR-376b-3p, hsa-miR-145-3p, hsa-miR-138-2-3p, hsa-miR-1976, hsa-miR-376a-3p, hsa-miR-574-3p, hsa-miR-3160-3p, hsa-miR-3174

microRNA set: RFX4
